organic cyclic compound binding (GO:0097159)
Mus musculus, miEAA, GO Annotations indirect mature

microRNAs (61):
- mmu-miR-669m-3p
- mmu-miR-466n-3p
- mmu-miR-17-5p
- mmu-miR-1b-5p
- mmu-miR-466o-3p
- mmu-miR-466m-3p
- mmu-miR-466c-3p
- mmu-miR-425-5p
- mmu-miR-881-3p
- mmu-miR-466a-3p
- mmu-miR-703
- mmu-miR-466d-5p
- mmu-miR-298-5p
- mmu-miR-1943-5p
- mmu-miR-30b-5p
- mmu-miR-503-5p
- mmu-miR-3473a
- mmu-miR-96-5p
- mmu-miR-709
- mmu-miR-185-5p
- mmu-miR-876-5p
- mmu-miR-466b-3p
- mmu-miR-297b-3p
- mmu-miR-431-5p
- mmu-miR-324-3p
- mmu-miR-466e-3p
- mmu-miR-374c-5p
- mmu-miR-5112
- mmu-miR-669e-5p
- mmu-miR-3100-3p
- mmu-miR-542-3p
- mmu-miR-1933-3p
- mmu-miR-30e-5p
- mmu-miR-3089-5p
- mmu-miR-15a-5p
- mmu-miR-679-5p
- mmu-miR-467g
- mmu-miR-1896
- mmu-miR-665-3p
- mmu-miR-466i-5p
- mmu-miR-466p-3p
- mmu-miR-3105-3p
- mmu-miR-30d-5p
- mmu-miR-466d-3p
- mmu-miR-3076-5p
- mmu-miR-882
- mmu-miR-181a-5p
- mmu-miR-129-5p
- mmu-miR-9-5p
- mmu-miR-384-5p
- mmu-miR-30c-5p
- mmu-miR-654-3p
- mmu-miR-30a-5p
- mmu-miR-883b-5p
- mmu-miR-804
- mmu-miR-466k
- mmu-miR-3073a-3p
- mmu-miR-1199-5p
- mmu-miR-1195
- mmu-miR-706
- mmu-miR-182-5p
